# CTNNA3

Organism: Homo sapiens
Source: Enrichr library BioPlex 2017
Set type: proteins that physically interact with the named protein or belong to its complex
Resource: http://bioplex.hms.harvard.edu/

Genes (24):
CTNND1 TPD52 PKP4 CDH24 PRKAA2 OSBPL1A CTNNB1 GIMAP8 BLZF1 ARVCF FAM162A ATP5F1B RELL1 MYCBP2 CDH2 APC CTNNBIP1 VMA21 CDH12 CDH1 CDH4 CDH3 AMER1 CDH10
